Freeman-Sheldon syndrome
Homo sapiens, Rat Genome Database disease ontology annotations

A distal arthrogryposis characterized by microstomia with a whistling appearance of the mouth, distinctive facies, club foot and joint contractures.

Identifier: DOID:0111604
Synonyms: craniocarpotarsal dysplasia; craniocarpotarsal dystrophy; FSS; whistling face syndrome; whistling face-windmill vane hand syndrome
Parent terms: is a distal arthrogryposis; is a syndrome; is a Crouzon syndrome
Child terms with annotated genes: distal arthrogryposis type 2A (1)
Evidence codes: EXP inferred from experiment; IAGP association of genotype and phenotype

Genes annotated directly (1):
- MYH3 (myosin heavy chain 3): EXP from CTD; IAGP from ClinVar; IAGP from ClinVar PMID:16642020; 5 more
